heterotrimeric G-protein complex
Saccharomyces cerevisiae S288C, Gene Ontology annotations

Any of a family of heterotrimeric GTP-binding and hydrolyzing proteins; they belong to a superfamily of GTPases that includes monomeric proteins such as EF-Tu and RAS. Heterotrimeric G-proteins consist of three subunits; the alpha subunit contains the guanine nucleotide binding site and possesses GTPase activity; the beta and gamma subunits are tightly associated and function as a beta-gamma heterodimer; extrinsic plasma membrane proteins (cytoplasmic face) that function as a complex to transduce signals from G protein-coupled receptors to an effector protein.

Identifier: GO:0005834
Parent terms: is a plasma membrane protein complex; is a GTPase complex; part of extrinsic component of cytoplasmic side of plasma membrane
Aspect: cellular component
Evidence codes: IBA biological aspect of ancestor; IDA direct assay; IEA electronic annotation; IMP mutant phenotype; IPI physical interaction

Genes annotated directly (4):
- STE4 (G protein subunit beta): part of, IPI PMID:12960402; IMP PMID:2105453; IDA PMID:8995254; IBA
- STE18 (Ste18p): part of, IPI PMID:12960402; IMP PMID:2105453; IDA PMID:8995254; IBA
- GPA1 (guanine nucleotide-binding protein subunit alpha): part of, IDA PMID:11394869; IPI with STE18 PMID:11394869; IPI with STE4 PMID:11394869; IPI PMID:12960402; 3 more
- GPA2 (guanine nucleotide-binding protein subunit alpha): part of, IEA; IBA
